SP3 (Sp3 transcription factor) (part 2 of 4)
Homo sapiens, UniBind robust binding sites

Method: ChIP-seq peaks with a well-placed motif match, within 1000 bases of a transcription start site; from most of the collection's experiments

Genes with a site, most supported first, continued:
EP400 EP400P1 NOC4L DDX51 AC138466.1 LINC02361 FBRSL1 PXMP2 POLE ENSG00000256632 PGAM5 ANKLE2 CHFR ENSG00000236617 ZNF140 ZNF891 ZNF10 ENSG00000256825 ZNF268 ENSG00000238132 MPHOSPH8 ZMYM5 AL355001.2 ZMYM2 GJA3
GJB2 IFT88 LOC105370103 LATS2 SAP18 LOC124900339 MIPEPP3 LOC101928764 MICU2 FGF9 ENSG00000289860 ENSG00000234685 ENSG00000262619 LOC124903134 SACS TNFRSF19 MIPEP PCOTH SPATA13 ENSG00000273167 PARP4 CPAP LSP1P1 ENSG00000276958 MTMR6
NUP58 AL590787.1 RNF6 AL138966.2 CDK8 WASF3 USP12 ENSG00000230641 RASL11A MTIF3 ENSG00000289827 LNX2 ENSG00000186184 CDX2 PAN3 FLT1 ENSG00000279393 POMP ENSG00000289569 SLC7A1 KATNAL1 ENSG00000225039 UBE2L5 USPL1 HMGB1
HSPH1 FRY AL138708.1 ENSG00000237637 BRCA2 ZAR1L N4BP2L1 PDS5B STARD13 NBEA DCLK1 CCDC169 CCDC169-SOHLH2 CCNA1 SERTM1 ALG5 EXOSC8 SUPT20H FREM2 LHFPL6 COG6 MRPS31 SUGT1P3 KBTBD6 KBTBD6-DT
KBTBD7 MTRF1 RGCC DGKH AKAP11 CCDC122 LACC1 ENSG00000226519 SMIM2-AS1 TSC22D1 TSC22D1-AS1 GTF2F2 TPT1 ENSG00000170919 SLC25A30 ENSG00000251015 COG3 RUBCNL LRCH1 ESD MED4 RCBTB2 AL157813.1 ENSG00000289900 FNDC3A
AL161421.1 CDADC1 ENSG00000288743 CAB39L SETDB2 PHF11 EBPL KPNA3 AL136301.1 SPRYD7 TRIM13 MIR3613 ENSG00000176124 DLEU2 ENSG00000275559 ENSG00000276089 RNASEH2B ENSG00000233672 FAM124A INTS6 INTS6-AS1 WDFY2 DHRS12 ENSG00000231856 ATP7B
ALG11 NEK5 LOC101929657 NEK3 MRPS31P5 THSD1 CKAP2 CKAP2-DT ENSG00000250299 ENSG00000273784 SUGT1 SUGT1-DT ENSG00000288765 TDRD3 PCDH9 DACH1 BORA MZT1 KLF5 KLF12 TBC1D4 LMO7 LMO7-AS1 KCTD12 AC000403.1
FBXL3 MYCBP2-AS1 MYCBP2 LOC127898562 OBI1 NDFIP2 NDFIP2-AS1 SPRY2 SLITRK5 MIR4500HG GPC5 TGDS GPR180 ABCC4 DZIP1 DNAJC3 DNAJC3-DT OXGR1 RAP2A AL442067.3 ENSG00000260992 UBAC2 UBAC2-AS1 TM9SF2 ENSG00000280734
ENSG00000203441 CLYBL PCCA ENSG00000274605 TMTC4 ENSG00000289594 TPP2 ERCC5 EFNB2 NALF1 ABHD13 LIG4 RAB20 CARS2 ING1 ANKRD10 AL442128.2 ARHGEF7 AL353704.1 SOX1-OT TUBGCP3 AL139384.2 ATP11A ENSG00000274922 MCF2L
ENSG00000235280 ENSG00000289354 PCID2 CUL4A ADPRHL1 DCUN1D2 SLC9D1 TFDP1 TMEM255B GAS6 GAS6-DT RASA3 CDC16 UPF3A PARP2 AL355075.4 RPPH1 TEP1 ANG RNASE4 ENSG00000259171 SLC39A2 LOC101929718 ZNF219 TMEM253
SUPT16H LOC107984643 CHD8 TOX4 RAB2B SALL2 DAD1 ABHD4 AC243965.2 MRPL52 LRP10 PRMT5 PRMT5-DT HAUS4 MIR4707 ENSG00000280129 PSMB5 ACIN1 C14orf119 SLC7A8 RNF212B HOMEZ BCL2L2 PPP1R3E BCL2L2-PABPN1
PABPN1 THTPA DHRS4 DHRS4-AS1 DHRS4L1 CARMIL3 NRL PCK2 DCAF11 PSME1 EMC9 RNF31 PSME2 ENSG00000259529 IRF9 IPO4 AL136295.17 TM9SF1 ENSG00000288820 MDP1 ENSG00000260669 GMPR2 NEDD8 NEDD8-MDP1 TINF2
ENSG00000289979 RABGGTA AL096870.6 AL096870.8 DHRS1 NOP9 NFATC4 NYNRIN KHNYN CBLN3 NOVA1 NOVA1-DT FOXG1 LINC01551 ENSG00000257126 PRKD1 ENSG00000287142 G2E3 SCFD1 AP4S1 STRN3 HEATR5A HEATR5A-DT DTD2 ENSG00000203546
ARHGAP5 ENSG00000258655 RNU6-8 NPAS3 EGLN3 EAPP SNX6 RPL23AP8 CFL2 SRP54 ENSG00000258704 ENSG00000151327 PSMA6 NFKBIA INSM2 BRMS1L AL162311.3 MBIP AL132857.1 NKX2-1 ENSG00000253563 NKX2-8 PAX9 TTC6 SEC23A
SEC23A-AS1 TRAPPC6B PNN PNN-AS1 DORIP1 ENSG00000258633 PRPF39 PRPF39-DT FKBP3 MIS18BP1 RPS29 RN7SL1 DNAAF2 POLE2 KLHDC2 ARF6 VCPKMT SOS2 L2HGDH DMAC2L ATL1 NIN PYGL FRMD6 ENSG00000258537
RTRAF NID2 TXNDC16 GPR137C ERO1A PSMC6 STYX FERMT2 AL352979.4 AL365295.1 BMP4 CDKN3 CNIH1 GMFB CGRRF1 SOCS4 WDHD1 DLGAP5 FBXO34 FBXO34-AS1 ATG14 PELI2 AL138995.1 AP5M1 EXOC5
NAA30 ACTR10 ARID4A PSMA3-AS1 DAAM1 JKAMP L3HYPDH LRRC9 AL133299.1 PPM1A C14orf39 AL049874.3 SIX1 TRMT5 SLC38A6 PRKCH HIF1A ENSG00000258777 SNAPC1 KCNH5 PPP2R5E ENSG00000261242 SYNE2 ESR2 AL161756.1
MTHFD1 ENSG00000234911 AKAP5 HSPA2 HSPA2-AS1 SPTB ENSG00000288779 FUT8 ENSG00000276116 GPHN PALS1 ATP6V1D EIF2S1 PLEKHH1 PIGH ARG2 VTI1B RDH11 ZFYVE26 ZFP36L1 ENSG00000289626 ACTN1 ACTN1-DT DCAF5 EXD2
MED6 MAP3K9 MAP3K9-DT ENSG00000275630 PCNX1 AC004825.2 SIPA1L1 ZFYVE1 RBM25 ENSG00000258813 PSEN1 ENSG00000133961 AC005280.1 RIOX1 DNAL1 PNMA1 PTGR2 ENSG00000258653 ZNF410 COQ6 FAM161B NPC2 ISCA2 LTBP2 YLPM1
DLST RPS6KL1 PGF EIF2B2 ACYP1 AF111167.1 ENSG00000289340 ENSG00000259687 JDP2 ENSG00000259319 ENSG00000289918 TTLL5 ERG28 GPATCH2L AC016526.4 ANGEL1 IRF2BPL AC007686.3 CIPC ENSG00000259164 AC007375.3 TMEM63C POMT2 GSTZ1 SPTLC2
ADCK1 NRXN3 GTF2A1 GTF2A1-AS1 SEL1L GALC ZC3H14 FOXN3 FOXN3-AS1 EFCAB11 ENSG00000259053 NRDE2 ENSG00000275198 CALM1 ENSG00000287663 LINC02321 RPS6KA5 PPP4R3A TC2N TRIP11 ATXN3 SLC24A4 LGMN GOLGA5 ITPK1
LYSET MOAP1 ENSG00000259066 UBR7 GON7 BTBD7 UNC79 PRIMA1 OTUB2 PPP4R4 GSC ENSG00000285205 CLMN LINC02292 GLRX5 SNHG10 TUNAR ATG2B GSKIP AK7 PAPOLA ENSG00000260806 VRK1 CCNK SETD3
CCDC85C AL160313.1 CYP46A1 DEGS2 YY1 ENSG00000258982 WARS1 WDR25 DIO3 DIO3OS MIR1247 ENSG00000289049 AL118558.3 ENSG00000289482 DYNC1H1 HSP90AA1 WDR20 MOK ZNF839 CINP TECPR2 ANKRD9 RCOR1 CDC42BPB EIF5
ENSG00000291313 TRMT61A ENSG00000260285 BAG5 COA8 ENSG00000256500 KLC1 ZFYVE21 XRCC3 PPP1R13B PPP1R13B-DT ATP5MJ KIF26A ENSG00000258748 INF2 ADSS1 SIVA1 AKT1 ZBTB42 CEP170B CLBA1 CDCA4 LOC124903398 JAG2 NUDT14
ENSG00000257622 PACS2 BRF1 TEX22 CRIP2 TEDC1 TMEM121 NIPA2 CYFIP1 UBE3A OCA2 LCIIAR TJP1 AC022613.2 WHAMMP4 ENSG00000289083 ENSG00000289397 FAN1 LINC02352 KLF13 FMN1 LOC105370759 KATNBL1 GOLGA8B AQR
THBS1 FSIP1 LOC105370941 GPR176 GPR176-DT EIF2AK4 SRP14 SRP14-DT BUB1B ENSG00000137843 INAFM2 DISP2 ENSG00000289148 KNSTRN IVD BAHD1 CHST14 RAD51 RAD51-AS1 RMDN3 C15orf62 DNAJC17 ZFYVE19 VPS18 ENSG00000251161
DLL4 CHAC1 INO80 EXD1 CHP1 OIP5-AS1 OIP5 NUSAP1 NDUFAF1 RTF1 ITPKA LTK RPAP1 TYRO3 ENSG00000259838 LOC105370791 MAPKBP1 JMJD7-PLA2G4B JMJD7 AC020659.2 EHD4 PLA2G4E-AS1 VPS39 ENSG00000261002 TMEM87A
GANC HAUS2 LRRC57 ENSG00000285942 STARD9 TTBK2 TMEM62 TUBGCP4 ZSCAN29 TP53BP1 MAP1A PDIA3 CATSPER2P1 SERF2 SERINC4 HYPK WDR76 FRMD5 GOLM2 ENSG00000289277 CTDSPL2 ENSG00000259595 EIF3J EIF3J-DT SORD
AC051619.6 SLC28A2-AS1 AC051619.11 BLOC1S6 ENSG00000260170 AC090527.3 SQOR SEMA6D DUT DUT-AS1 FBN1 FBN1-DT CEP152 ENSG00000259700 SECISBP2L GALK2 COPS2 ENSG00000259467 DTWD1 FAM227B SLC27A2 GABPB1 ENSG00000244879 GABPB1-IT1 USP8
TRPM7 LOC128092252 SPPL2A AP4E1 ENSG00000273674 SCG3 TMOD2 LYSMD2 MAPK6 MAPK6-DT GNB5 ENSG00000259577 MYO5C ARPP19 RAB27A AC018926.2 PRTG MNS1 ZNF280D LINC03065 TCF12 ENSG00000285253 TCF12-DT ALDH1A2 ADAM10
ENSG00000286897 MINDY2 MINDY2-DT RNF111 CCNB2 FAM81A GTF2A2 BNIP2 ENSG00000259238 ANXA2 ICE2 RORA-AS1 TPM1 ENSG00000259498 RAB8B APH1B USP3 USP3-AS1 HERC1 SNX1 CIAO2A PPIB CSNK1G1 TRIP4 OAZ2
PIF1 PLEKHO2 ENSG00000249240 SPG21 MTFMT PDCD7 CLPX PARP16 IGDCC3 IGDCC4 DPP8 DENND4A RAB11A DIS3L DIS3L-AS1 TIPIN MAP2K1 ZWILCH RPL4 SMAD6 AAGAB IQCH C15orf61 IQCH-AS1 PIAS1
CLN6 ENSG00000260007 FEM1B ENSG00000260657 GLCE PAQR5 PAQR5-DT KIF23 KIF23-AS1 ENSG00000245750 ENSG00000259215 UACA MYO9A SENP8 PKM CELF6 ENSG00000273025 ARIH1 ENSG00000261423 ADPGK ADPGK-AS1 NPTN INSYN1 LOXL1-AS1 STOML1
PML STRA6 AC090826.2 SEMA7A UBL7 UBL7-DT CLK3 AC100835.1 EDC3 CYP1A1 ULK3 FAM219B COX5A RPP25 COMMD4 NEIL1 ENSG00000275645 MAN2C1 ENSG00000260274 SIN3A SNUPN ENSG00000260235 SNX33 IMP3 ENSG00000246877
LOC101929408 UBE2Q2 ISL2 SCAPER RCN2 LINGO1 ENSG00000290666 CIB2 IDH3A SKIC8 AC090607.5 IREB2 HYKK PSMA4 CHRNA5 CHRNB4 ENSG00000261303 LOC646938 ADAMTS7 MORF4L1 TMED3 MTHFS AC015871.7 ST20-MTHFS ENSG00000288604
ZFAND6 FAH ARNT2 ARNT2-DT MESD TLNRD1 ENSG00000277782 STARD5 LOC105370921 EFL1 SAXO2 RPS17 ENSG00000278013 ENSG00000284803 CPEB1 ENSG00000260836 AP3B2 HDGFL3 UBE2Q2P1 LINC00933 ENSG00000291028 ZSCAN2 ENSG00000176700 ENSG00000291159 WDR73
SEC11A PDE8A AKAP13 MIR7706 KLHL25 DET1 ENSG00000173867 AEN ISG20 MFGE8 ABHD2 AC013565.3 POLG POLG-DT MIR9-3HG AC133637.2 LOC105371031 TICRR WDR93 PEX11A ARPIN ARPIN-AP3S2 SEMA4B GDPGP1 CIB1
ENSG00000284626 TTLL13 ENSG00000261147 ZNF774 IQGAP1 CRTC3 HDDC3 UNC45A RCCD1 ENSG00000258384 PRC1 VPS33B VPS33B-DT AC068831.6 ENSG00000284946 ST8SIA2 AC106028.2 AC106028.4 ENSG00000272888 ENSG00000288872 RGMA MCTP2 NR2F2 FAM169BP ENSG00000259424
LUNAR1 SYNM ENSG00000259475 TTC23 LRRC28 LYSMD4 ADAMTS17 LINS1 ASB7 ALDH1A3 SELENOS SNRPA1 SNRPA1-DT TM2D3 ENSG00000289028 POLR3K SNRNP25 RHBDF1 MPG HBA1 ENSG00000290010 FAM234A AXIN1 MRPL28 PGAP6
RPL23AP5 DECR2 RAB11FIP3 CAPN15 ENSG00000277142 PRR35 RAB40C METTL26 MCRIP2 RHOT2 STUB1 STUB1-DT ENSG00000279441 METRN ANTKMT CIAO3 RPUSD1 CHTF18 LMF1 SOX8 CEROX1 C1QTNF8 CACNA1H BAIAP3 TSR3
GNPTG UNKL UNKL-AS1 TELO2 CRAMP1 IFT140 JPT2 MAPK8IP3 NME3 NUBP2 SPSB3 HAGH FAHD1 MSRB1 RPS2 ENSG00000255198 ENSG00000255513 SNORA78 TBL3 ENSG00000277602 ZNF598 NTHL1 TSC2 PKD1 MIR3180-5
RAB26 TRAF7 SNORD60 SNHG19 ENSG00000281010 E4F1 DNASE1L2 AC009065.1 ECI1 ABCA3 ABCA17P CCNF TEDC2 ENSG00000260874 ATP6V0C ENSG00000259784 CEMP1 MIR3178 PDPK1 ENSG00000215154 LOC652276 ENSG00000260565 KCTD5 ENSG00000279901 PRSS27
SRRM2 SRRM2-AS1 LOC101929566 FLYWCH2 ENSG00000289222 FLYWCH1 KREMEN2 PAQR4 PKMYT1 GREP1 ENSG00000289281 HCFC1R1 THOC6 LOC124900372 ZSCAN10 LOC124903629 ZNF213 ZNF213-AS1 AJ003147.1 LINC00921 ENSG00000290183 ZNF263 TIGD7 ZNF75A AC025283.2
ZNF174 ZSCAN32 NAA60 ZNF597 TRAP1 LINC01569 ENSG00000288935 GLIS2 PAM16 VASN CORO7-PAM16 CORO7 DNAJA3 HMOX2 NMRAL1 CDIP1 NUDT16L1 DNAAF8 ANKS3 ZNF500 ROGDI ENSG00000285952 UBN1 GLYR1 PPL
SEC14L5 EEF2KMT AC026458.2 METTL22 ABAT ENSG00000140650 TMEM186 CARHSP1 CARHSP1-DT HAPSTR1 EMP2 SOCS1 RMI2 LOC105371083 TXNDC11 RSL1D1 ENSG00000263307 SNX29 NPIPB2 CPPED1 MRTFB MIR193BHG PARN BFAR PKD1P3
AC138932.2 MIR3180-1 PDXDC1 NTAN1 PKD1P6 AC126763.1 MIR3180-4 NDE1 MARF1 MIR484 CEP20 RPS15A ARL6IP1 ENSG00000260342 SMG1 ENSG00000260352 COQ7 COQ7-DT ITPRIPL2 ENSG00000261427 SYT17 CCP110 KNOP1 IQCK THUMPD1
ACSM3 REXO5 ERI2 LYRM1 DCUN1D3 LDAF1 DNAH3 CRYM ABCA15P SMG1P3 ENSG00000291073 ENSG00000258186 METTL9 RRN3P1 MOSMO AC092119.3 POLR3E SMG1P1 RRN3P3 ENSG00000291060 HS3ST2 LOC107984851 SCNN1G GGA2 UBFD1
EARS2 PLK1 CHP2 PRKCB RBBP6 TNRC6A ENSG00000262587 LCMT1P1 LINC02175 LCMT1 LCMT1-AS1 ZKSCAN2 ZKSCAN2-DT KDM8 KATNIP GTF3C1 XPO6 CLN3 ENSG00000261832 ATXN2L AC145285.3 SH2B1 TUFM AC133550.3 ATP2A1
ATP2A1-AS1 RABEP2 NFATC2IP SLC7A5P1 ENSG00000288632 KIF22 MAZ AC009133.4 AC009133.2 PAGR1 SEZ6L2 ASPHD1 KCTD13 ENSG00000247735 TMEM219 TAOK2 HIRIP3 INO80E LOC112694756 ALDOA AC093512.1 PPP4C TBX6 YPEL3 YPEL3-DT
MAPK3 SMG1P5 TBC1D10B ZNF48 ZNF771 DCTPP1 ZNF768 ENSG00000278922 ZNF747 ZNF747-DT ENSG00000261459 ZNF764 ZNF688 AC002310.2 ZNF689 ENSG00000289491 PRR14 FBRS PHKG2 CTF1 FBXL19 FBXL19-AS1 ORAI3 ENSG00000261487 SETD1A
AC135048.3 STX4 ZNF668 ZNF646 VKORC1 ENSG00000255439 BCKDK KAT8 AC135050.5 FUS ITGAX AC026471.4 ARMC5 AC026471.1 TGFB1I1 ENSG00000280132 RUSF1 RUSF1-DT AC074050.2 CLUHP3 KRABD5 ZNF267 VPS35 ORC6 ENSG00000260782
HDIP1 GPT2 DNAJA2 DNAJA2-DT PHKB ITFG1 LONP2 ZNF423 CNEP1R1 TENT4B NKD1 CYLD CYLD-AS1 MIR3181 SALL1 LOC105371256 CHD9NB CHD9 RBL2 AKTIP ENSG00000245694 OGFOD1 NUDT21 MT1F MT1X
ENSG00000259827 NUP93 NUP93-DT HERPUD1 RSPRY1 PSME3IP1 CIAPIN1 COQ9 DOK4 CCDC102A KATNB1 USB1 ZNF319 MMP15 CFAP20 ENSG00000260927 CFAP263 GINS3 AC009118.2 SETD6 ENSG00000289004 ENSG00000260851 TK2 CKLF CKLF-CMTM1
DYNC1LI2 DYNC1LI2-DT PDP2 CIAO2B CES2 PHAF1 NOL3 MATCAP1 FBXL9P TMEM208 FHOD1 LRRC36 KCTD19 TPPP3 HSD11B2 AC009061.1 ATP6V0D1 ATP6V0D1-DT RIPOR1 AC027682.6 CTCF LOC100505942 CARMIL2 ACD PARD6A
ENKD1 C16orf86 TSNAXIP1 RANBP10 THAP11 EDC4 PSKH1 ENSG00000261884 SLC12A4 DPEP2 NFATC3 AC020978.4 PLA2G15 SLC7A6OS PRMT7 SMPD3 AC099521.3 ZFP90 TANGO6 UTP4 CHTF8 DERPC SNTB2 VPS4A PDF
TERF2 CYB5B NFAT5 MIR1538 NQO1 NQO1-DT PDXDC2P-NPIPB14P PDXDC2P ENSG00000290709 PDPR AARS1 DDX19B ST3GAL2 COG4 SF3B3 VAC14 CMTR2 LOC102723786 ZNF19 MARVELD3 AC009097.2 ATXN1L ZNF821 IST1 DHODH
DHX38 TXNL4B PSMD7 PSMD7-DT AC009053.2 PDPR2P GLG1 RFWD3 TMPOP2 WDR59 ZNRF1 ZFP1 CFDP1 AC009163.7 ENSG00000291051 GABARAPL2 KARS1 ENSG00000166848 MON1B NUDT7 WWOX CDYL2 C16orf46 ENSG00000245059 GCSH
ENSG00000260643 ENSG00000284512 HSBP1 CDH13-AS2 ENSG00000288849 OSGIN1 MBTPS1 ENSG00000260018 MEAK7 KIAA0513 ENSG00000289551 CLMB COX4I1 EMC8 FOXF1 MAP1LC3B ZCCHC14 ZCCHC14-DT KLHDC4 ZFPM1 ZC3H18 ENSG00000289151 CYBA MVD SNAI3-AS1
SNAI3 CDT1 APRT GALNS TRAPPC2L LOC101927793 CDH15 SLC22A31 ENSG00000197912 CHMP1A SPATA33 CDK10 LINC02166 SPATA2L VPS9D1 ZNF276 FANCA SPIRE2 TCF25 TUBB3 AC092143.2 DBNDD1 DRC4 URAHP PRDM7
DOC2B TLCD3A GEMIN4 DBIL5P GLOD4 MRM3 NXN ABR YWHAE CRK MYO1C INPP5K PITPNA-AS1 PITPNA SLC43A2 RILP PRPF8 AC130343.2 WDR81 MIR22HG RPA1 SMYD4 RTN4RL1 DPH1 OVCA2
AC090617.10 MIR212 MIR132 SMG6 SRR TSR1 ENSG00000289388 PAFAH1B1 CLUH AC005696.1 CCDC92B RAP1GAP2 CTNS SHPK ENSG00000262304 EMC6 TAX1BP3 NCBP3 CAMKK1 ZZEF1 CYB5D2 ANKFY1 UBE2G1 SPNS2 ENSG00000229782
SMTNL2 PELP1 PELP1-DT ARRB2 MED11 AC091153.4 ZMYND15 CXCL16 GLTPD2 PSMB6 PLD2 MINK1 RNF167 SLC25A11 SPAG7 AC004771.4 CAMTA2 AC004771.3 KIF1C INCA1 ZNF594 ZNF594-DT RABEP1 NUP88 RPAIN
C1QBP DERL2 MIS12 SMIM48 PIMREG PITPNM3 TXNDC17 KIAA0753 LOC122526780 MED31 C17orf100 ENSG00000267047 ENSG00000267532 BCL6B SLC16A13 ASGR1 DLG4 ACADVL DVL2 GABARAP ENSG00000279641 ELP5 CTDNEP1 CLDN7 SLC2A4
EIF5A GPS2 NEURL4 ENSG00000224647 KCTD11 PLSCR3 NLGN2 TMEM256 ENSG00000262481 TMEM102 FGF11 ENSG00000272884 ZBTB4 ENSG00000181222 EIF4A1 ENSG00000264772 MPDU1 MPDU1-AS1 FXR2 SHBG SAT2 ATP1B2 EFNB3 DNAH2 ENSG00000288748
ENSG00000288929 CYB5D1 NAA38 ENSG00000280046 RNF227 CNTROB TRAPPC1 ENSG00000279174 HES7 PER1 VAMP2 ENSG00000263620 TMEM107 ENSG00000266824 AURKB LINC00324 PFAS SLC25A35 KRABD2 AC135178.4 RPL26 ENSG00000263809 ENSG00000288750 NDEL1 MYH10
PIK3R5 PIK3R5-DT CFAP52 STX8 USP43 AC118755.2 GAS7 SCO1 ADPRM ZNF18 ENSG00000289910 MAP2K4 RPL21P122 MYOCD ELAC2 HS3ST3A1 COX10 COX10-DT AC005224.1 HS3ST3B1 PMP22 TEKT3 TTC19 ZSWIM7 UBB
ZNF624 AC098850.2 AC104024.3 MPRIP AC104024.4 PLD6 COPS3 MED9 RASD1 PEMT AC020558.1 SREBF1 DRC3 TOM1L2 GID4 ATPAF2 DRG2 MYO15A ALKBH5 LLGL1 FLII MIEF2 SMCR8 TOP3A SHMT1
LINC02076 PRPSAP2 ENSG00000262074 EPN2 B9D1 AC124066.1 MAPK7 ALDH3A1 ULK2 AKAP10 SPECC1 SPECC1-DT ENSG00000265916 USP22 TMEM11 TMEM11-DT ENSG00000289453 MAP2K3 LINC02693 WSB1 MIR4522 TMEM97 TNFAIP1 IFT20 SARM1
SLC46A1 AC015917.2 UNC119 ALDOC SPAG5 ENSG00000227543 BLTP2 PROCA1 RPL23A SNORD42B NEK8 TRAF4 AC010761.2 FAM222B FLOT2 AC024267.6 ENSG00000263709 MYO18A TAOK1 AC068025.1 MIR4523 ANKRD13B AC104564.4 CORO6 AC104564.2
BLMH AC005562.1 ENSG00000248121 ENSG00000290395 ENSG00000290928 ENSG00000264538 ATAD5 ADAP2 ENSG00000264148 ENSG00000266865 LOC107984974 NF1 MIR4733HG MIR4733 UTP6 SUZ12 LRRC37B ZNF207 MIR632 PSMD11 AC079336.1 AC079336.4 ENSG00000279781 MYO1D MYO1D-DT
TMEM132E TMEM132E-DT SLFN11 ENSG00000267321 AP2B1 RDM1 ZNHIT3 PIGW MYO19 GGNBP2 DHRS11 MRM1 ENSG00000275613 AATF ACACA TADA2A DUSP14 SYNRG AC243585.2 AC243571.2 DDX52 NPEPPSP1 MRPL45 AC006449.1 SRCIN1
EPOP MIR4726 PSMB3 PIP4K2B RPL23 SNORA21 LASP1 LRRC37A11P ENSG00000266013 RDM1P5 PLXDC1 CACNB1 STAC2 CDK12 NEUROD2 STARD3 MIEN1 GRB7 ORMDL3 LRRC3C AC090844.2 GSDMA PSMD3 MED24 THRA
MSL1 CASC3 WIPF2 CDC6 RARA ENSG00000287644 TOP2A KRT19 ENSG00000278954 EIF1 HAP1 JUP P3H4 FKBP10 ACLY CNP NKIRAS2 DNAJC7 KAT2A RAB5C ENSG00000267261 ENSG00000267658 KCNH4 STAT3 CAVIN1
ATP6V0A1 NAGLU ENSG00000266929 HSD17B1-AS1 MLX PSMC3IP AC067852.5 PLEKHH3 EZH1 CNTD1 COA3 PTGES3L-AARSD1 RUNDC1 PTGES3L RPL27 VAT1 BRCA1 NBR2 NBR1 ENSG00000267002 LINC00910 RNU2-4P ENSG00000288909 DHX8 ETV4
DUSP3 MPP3 ENSG00000261514 TMEM101 G6PC3 HDAC5 HROB TMUB2 ASB16-AS1 ATXN7L3 UBTF AC003102.1 ENSG00000288877 RUNDC3A ENSG00000267750 SLC25A39 LOC124904009 FAM171A2 GPATCH8 FZD2 GJC1 EFTUD2 DNAAF19 C1QL1 NMT1
DCAKD ACBD4 HEXIM1 AC142472.1 HEXIM2 ENSG00000224505 FMNL1 ENSG00000267121 ENSG00000233483 ENSG00000267278 MAP3K14 ARHGAP27 PLEKHM1 LINC02210 LINC02210-CRHR1 CRHR1 ENSG00000264589 MAPT-IT1 KANSL1 ENSG00000261575 ENSG00000291018 WNT3 WNT9B ENSG00000262879 CDC27
ITGB3 ENSG00000259753 EFCAB13 ENSG00000263293 ENSG00000228782 ENSG00000291120 NPEPPS KPNB1 KPNB1-DT TBKBP1 LRRC46 MRPL10 SCRN2 SP6 SP2 ENSG00000264920 PNPO ENSG00000234494 CDK5RAP3 NFE2L1 NFE2L1-DT CBX1 SNX11 HOXB-AS3 HOXB9
ENSG00000244649 LINC03057 CALCOCO2 ATP5MC1 UBE2Z ENSG00000248278 ZNF652 ZNF652-AS1 PHB1 NGFR NXPH3 SPOP SLC35B1 AC015795.1 FAM117A KAT7 DLX4 ITGA3 PICART1 PDK2 ENSG00000250282 SAMD14 H1-9P TMEM92 MRPL27
EME1 LRRC59 ACSF2 RSAD1 SPATA20 CACNA1G ANKRD40 LUC7L3 MBTD1 UTP18 TOM1L1 HLF MMD TMEM100 PCTP DGKE C17orf67 TRIM25 AC015912.3 CUEDC1 VEZF1 ENSG00000280233 SRSF1 ENSG00000266086 SUPT4H1
MTMR4 ENSG00000289147 SEPTIN4 LOC124904154 PPM1E TRIM37 LOC124904039 PRR11 SKA2 SMG8 YPEL2 CLTC AC091271.1 VMP1 PTRH2 HEATR6 ENSG00000267416 LOC100996660 AC025048.7 USP32 PPM1D BCAS3 TBX2 AC005746.2 ENSG00000267280
BRIP1 METTL2A TLK2 MRC2 LOC107985020 MARCHF10 MARCHF10-DT TANC2 AC005972.3 KCNH6 DCAF7 ENSG00000288894 MAP3K3 STRADA CCDC47 DDX42 PSMC5 FTSJ3 SMARCD2 PRR29 ERN1 ENSG00000289957 TEX2 POLG2 DDX5
CEP95 SMURF2 ENSG00000291117 AMZ2P1 GNA13 RGS9 AXIN2 CEP112 CACNG4 ENSG00000289877 PSMD12 NOL11 BPTF C17orf58 ENSG00000237854 LOC124904048 ENSG00000291214 AMZ2 AC005332.1 AC007780.1 WIPI1 PRKAR1A FAM20A ENSG00000228639 LINC01152
SOX9 ENSG00000227036 LINC02003 SLC39A11 SSTR2 ENSG00000264860 COG1 VCF1 MTNAP1 CDC42EP4 TTYH2 MGC16275 RAB37 NHERF1 ENSG00000266036 MIR3615 NAT9 SLC38A12 FDXR USH1G OTOP2 HID1 CDR2L MRPL58 ATP5PD
KCTD2 SLC16A5 ARMC7 JPT1 MRPS7 GGA3 GRB2 ENSG00000265342 MIR3678 TMEM94 CASKIN2 TSEN54 GALK1 WBP2 TRIM65 AC087289.2 MRPL38 FBF1 ACOX1 TEN1 TEN1-CDK3 SRP68 EXOC7 FOXJ1 RNF157-AS1
RNF157 UBALD2 PRPSAP1 SPHK1 AANAT UBE2O RHBDF2 ST6GALNAC2 MXRA7 AC005837.4 JMJD6 METTL23 MFSD11 SRSF2 MIR636 SEC14L1 SEPTIN9 SEPTIN9-DT LOC400622 TNRC6C TMC6 SYNGR2 TK1 AFMID BIRC5
ENSG00000279886 ENSG00000267676 SOCS3 SOCS3-DT PGS1 CYTH1 USP36 C1QTNF1 ENGASE RBFOX3 CBX2 CBX8 CBX4 TBC1D16 CCDC40 GAA EIF4A3 ENSG00000279259 SLC26A11 SGSH ENDOV RNF213-AS1 AC120024.1 NPTX1 RPTOR
ENSG00000289764 BAIAP2 BAIAP2-DT CEP131 TEPSIN NDUFAF8 SLC38A10 RENO1 AC110285.5 AC139149.1 FAAP100 NPLOC4 TSPAN10 CCDC137 OXLD1 HGS ARL16 P4HB AC145207.2 ANAPC11 ALYREF PCYT2 SIRT7 ASPSCR1 RAC3
GPS1 RFNG DUS1L FASN CSNK1D ENSG00000287737 CYBC1 AC132938.6 NARF NARF-AS2 RAB40B ENSG00000289945 FN3KRP ENSG00000263063 TBCD QTGAL AC144831.1 USP14 CLUL1 TYMS ENSG00000176912 ENOSF1 YES1 AP000894.4 ENSG00000265179
AP000894.3 SMCHD1 CBX3P2 EMILIN2 ENSG00000289061 MYL12B MYL12-AS1 TGIF1 DLGAP1 LINC00667 ENSG00000264575 AP001496.2 ZBTB14 EPB41L3 MTCL1 ANKRD12 NDUFV2-AS1 TWSG1 TWSG1-DT AP001033.3 RALBP1 PPP4R1 VAPA AC006238.1 APCDD1
CHMP1B MPPE1 AP001269.4 IMPA2 TUBB6 AFG3L2 PSMG2 SPIRE1 CEP76 PTPN2 SEH1L CEP192 ENSG00000266969 RNMT MIMS1 ANKRD20A5P CYP4F35P ROCK1 ESCO1 SNRPD1 ABHD3 MIB1 GATA6 GATA6-AS1 AC027449.1
RBBP8 AC090912.1 MIR4741 RIOK3 RMC1 NPC1 TTC39C CABYR OSBPL1A IMPACT SS18 AQP4-AS1 AQP4 CDH2 DSC3 DSC2 ENSG00000265888 DSG2 AC021549.1 B4GALT6 RNF125 ENSG00000263917 RNF138 ENSG00000265008 GAREM1
LOC112268208 MAPRE2 ZNF397 ZNF24 ZNF396 INO80C ENSG00000267140 ENSG00000289891 RMP24 ENSG00000278986 RPRD1A MOCOS COSMOC TPGS2 KIAA1328 MIR924HG PIK3C3 EPG5 ATP5F1A HAUS1 ARK2N HDHD2 IER3IP1 ENSG00000267228 ENSG00000287673
SMAD2 ENSG00000286583 CTIF SMAD7 DYM LIPG ACAA2 SCARNA17 ENSG00000252139 ENSG00000267322 CFAP53 MBD1 SKA1 ME2 MEX3C MBD2 POLI ENSG00000277324 C18orf54 STARD6 RAB27B TCF4 LOC105372126 TXNL1 WDR7
ONECUT2 FECH NARS1 ATP8B1 MALT1 MALT1-AS1 RAX LMAN1 CCBE1 RELCH PIGN TNFRSF11A ZCCHC2 AC064801.1 PHLPP1 KDSR KDSR-DT VPS4B HMSD SERPINB8 LOC105372165 CDH7 DSEL DSEL-AS1 TMX3
SOCS6 TIMM21 FBXO15 CYB5A CNDP2 ZNF407 ZNF407-AS1 MBP GALR1 ATP9B HSBP1L1 RBFA TXNL4A AC090360.1 ADNP2 C2CD4C SHC2 MADCAM1 TPGS1 ENSG00000266933 CDC34 FGF22 RNF126 AC004156.1 FSTL3
PTBP1 PRTN3 CFD R3HDM4 WDR18 AC004528.1 TMEM259 RNU6-2 ABCA7 POLR2E GPX4 SBNO2 STK11 ATP5F1D MIDN ENSG00000288704 CIRBP CIRBP-AS1 FAM174C PWWP3A NDUFS7 GAMT DAZAP1 C19orf25 REEP6
PCSK4 PLK5 AC027307.1 ADAMTSL5 MEX3D MBD3 UQCR11 ENSG00000267059 TCF3 AC005256.1 ATP8B3 KLF16 ABHD17A ADAT3 SCAMP4 CSNK1G2 BTBD2 MKNK2 IZUMO4 MOB3A AP3D1 DOT1L OAZ1 ENSG00000273734 SPPL2B
LSM7 TIMM13 LMNB2 LINC01775 GADD45B DIRAS1 AC006538.4 SGTA THOP1 ZNF555 ZNF57 ZNF77 ENSG00000288906 TLE6 TLE2 NFIC SMIM24 MFSD12 AC005786.2 TBXA2R CACTIN-AS1 CACTIN TJP3 MATK NMRK2
DAPK3 EEF2 PIAS4 ZBTB7A MAP2K2 SIRT6 ANKRD24 FSD1 CHAF1A HDGFL2 AC011498.1 PLIN5 SEMA6B TIPE1 MYDGF DPP9-AS1 DPP9 FEM1A AC005523.1 TICAM1 PLIN3 UHRF1 KDM4B LOC105372253 SAFB2
SAFB RPL36 HSD11B1L MICOS13 DUS3L NRTN NDUFA11 VMAC ENSG00000267314 ENSG00000267740 RANBP3 RANBP3-DT ENSG00000267299 RFX2 ENSG00000284490 MLLT1 CLPP AC011491.3 ALKBH7 GTF2F1 ENSG00000214347 MIR6790 SLC25A23 TUBB4A TNFSF9
CD70 AC008760.2 TRIP10 GPR108 MIR6791 SH2D3A ZNF557 MBD3L3 ARHGEF18 ENSG00000267852 ENSG00000267952 MCOLN1 PNPLA6 STXBP2 AC008763.1 EVI5L LRRC8E SNAPC2 TIMM44 AC010336.8 ELAVL1 ENSG00000289255 FBN3 CERS4 CD320
ENSG00000167774 RPS28 NDUFA7 KANK3 RAB11B MIR4999 RAB11B-AS1 MARCHF2 HNRNPM ENSG00000279827 ZNF414 ADAMTS10 ZNF558 MBD3L1 AC008734.2 ZNF699 ZNF559 ZNF559-ZNF177 ENSG00000283108 ZNF121 ZNF562 FBXL12 LOC124900430 RPL10P15 PIN1
PIN1-DT OLFM2 COL5A3 DNMT1 MIR4322 S1PR2 MRPL4 ICAM4 ICAM5 ICAM3 TYK2 CDC37 MIR1181 PDE4A KEAP1 ATG4D KRI1 CDKN2D SLC44A2 TMED1 C19orf38 CARM1 LDLR SPC24 DOCK6
RAB3D SWSAP1 AC024575.1 PRKCSH ODAD3 ZNF653 ENSG00000267477 ZNF627 ZNF833P ENSG00000289985 ZNF441 ZNF491 AC008543.5 ZNF700 ENSG00000267179 ZNF433-AS1 ENSG00000286098 ZNF433 ENSG00000257355 ZNF878 ENSG00000213297 ZNF625 ZNF44 ZNF563 ZNF799
ENSG00000268744 ZNF443 ENSG00000268870 ZNF709 ENSG00000269755 ENSG00000196826 ZNF564 ZNF791 ZNF490 DHPS ENSG00000285589 TNPO2 TRIR BEST2 PRDX2 THSD8 RNASEH2A RTBDN-AS1 MAST1 RTBDN DNASE2 AC020934.2 GCDH SYCE2 MIR5695
RAD23A STX10 IER2 YJU2B MRI1 C19orf53 AC008686.1 ZSWIM4 ENSG00000267519 BRME1 CC2D1A DCAF15 RFX1 AC022098.4 MISP3 MIR1199 PRKACA ASF1B ADGRL1-AS1 ENSG00000266913 ADGRE5 DDX39A PKN1 GIPC1 DNAJB1
TECR MIR639 ADGRE3 ZNF333 ADGRE2 SLC1A6 SYDE1 HACL2 NOTCH3 BRD4 AKAP8 AKAP8L WIZ CYP4F22 TPM4 RAB8A FAM32A EPS15L1 ENSG00000289330 C19orf44 CALR3 CHERP AC008764.6 SLC35E1 LOC105372295
MED26 ENSG00000141979 TMEM38A SMIM7 ENSG00000268790 SIN3B MYO9B HAUS8 USE1 NR2F6 ABHD8 MRPL34 DDA1 GTPBP3 MVB12A AC010319.3 TMEM221 SLC27A1 PGLS PGLS-DT COLGALT1 MAP1S B3GNT3 RPL18A CCDC124
KCNN1 ARRDC2 MAST3 PIK3R2 ENSG00000268173 IFI30 MPV17L2 RAB3A AC005759.1 PDE4C LSM4 PGPEP1 GDF15 MIR3189 SSBP4 ISYNA1 ELL FKBP8 KXD1 UBA52 REX1BD TMEM59L KLHL26 CRTC1 UPF1
COPE DDX49 SUGP2 ARMC6 SLC25A42 ENSG00000288837 ENSG00000213999 ENSG00000064489 RFXANK BORCS8 NR2C2AP TM6SF2 ENSG00000267629 SUGP1 MAU2 GATAD2A CILP2 PBX4 LPAR2 ZNF101 ZNF14 ENSG00000266904 ZNF56P ZNF253 ZNF93
ZNF682 ZNF486 ZNF66 ZNF430 ZNF714 ZNF431 ZNF708 ZNF493 ZNF429 ZNF100 ZNF43 ENSG00000269107 ENSG00000283201 AC092329.4 ZNF91 LINC00662 LINC02987 VSTM2B AC011474.2 C19orf12 ENSG00000289030 CCNE1 ZNF536 TSHZ3 ENSG00000267662
ZNF507 DPY19L3 DPY19L3-DT PDCD5 ANKRD27 RGS9BP NUDT19 ENSG00000267475 CEP89 FAAP24 RHPN2 GPATCH1 CEBPA CEBPA-DT PEPD CHST8 AC010504.1 UBA2 LOC124904695 WTIP ZNF599 ZNF792 GRAMD1A ENSG00000269303 SCN1B
FXYD7 FXYD5 DMKN TMEM147 TMEM147-AS1 AD000090.1 ENSG00000226510 KMT2B IGFLR1 PROSER3 ARHGAP33 APLP1 ENSG00000280194 ALKBH6 ENSG00000248101 LOC101927572 WDR62 THAP8 TBCB POLR2I CAPNS1 ZNF146 ZNF565 AC092295.1 ZNF260
